# response to hyperoxia (GO:0055093)

Organism: Homo sapiens
Source: miEAA, GO Annotations indirect mature

microRNAs (27):
hsa-miR-665, hsa-miR-3913-3p, hsa-miR-3140-3p, hsa-miR-489-3p, hsa-miR-6808-5p, hsa-miR-363-3p, hsa-miR-510-5p, hsa-miR-219b-3p, hsa-miR-4722-5p, hsa-miR-6884-5p, hsa-miR-514a-3p, hsa-miR-512-5p, hsa-miR-485-5p, hsa-miR-4768-3p, hsa-miR-6893-5p, hsa-miR-514b-3p, hsa-miR-302f, hsa-miR-4478, hsa-miR-940, hsa-miR-4649-3p, hsa-miR-4695-5p, hsa-miR-7160-5p, hsa-miR-1827, hsa-miR-3664-3p, hsa-miR-4433a-3p,
hsa-miR-5690, hsa-miR-3929
